FOXD4L6 (forkhead box D4 like 6)
Homo sapiens, ChEA3 tissue library, skin

Content: genes co-expressed with the factor in samples of this tissue

Co-expressed genes (300):
CFAP141, FBXW11P1, GUSBP10, AC009500.2, KRT8P13, MEIG1, KRT18P34, RP11-397E7.2, RP11-522B15.1, KRT18P66, TMED11P, RPL23AP10, ATP6V1G1P3, RP11-49C9.2, KRT8P36, NDUFB9P3, ZNF33CP, MTND1P2, PSPC1P2, RPS2P44, RP11-205M3.1, RP11-447L10.1, ZNF304, ATP5PBP4, RPL34P17,
PCDHGB3, PSPC1P1, PSAT1P2, OR7E33P, FOXD4, NUP210P3, VIPAS39, GPR19, ARSLP1, RP11-444B24.2, RPS10P21, SLC67A1-AS, GCK, RP11-378J18.10, ARF4P2, FTMT, OR7E35P, AFG2B, RPS20P32, RPS24P7, TBC1D3JP, PSMC1P7, MIPEPP1, GMEB2, RP11-212P7.1,
PHB1P6, HNRNPA1P61, PSMC1P10, UCKL1, ME2P1, RP11-729L2.2, PDZK1P1, ENPP7P7, RPRML, DBX1, RP1-261G23.4, NAT1, RPL23AP18, ZNF680, RP11-834C11.7, INTS9, TPM3P6, CCDC22, DNAJC19P5, GGACT, ANKRD13B, RP11-73M18.11, FLAD1, ATL1, DNAJA1P4,
RP11-142L4.2, MRGBP, CDK5P1, TMEM201, AC092570.4, C1GALT1P2, DERL3, STK36, NAA80, RP11-395C3.1, GPR173, SIMC1, NRGN, USP9YP14, URAHP, RP11-697E2.9, LRP5L, TRAPPC13P1, TRMT1L, ZFP2, ANKMY2, CIAPIN1P, ADAT2, RP11-219A15.1, COL9A2,
KRT18P25, TAPBPL, TMEM51, GTPBP6, GPR39, CCM2, NAA40, DCC, EPCIP, RSL24D1P11, SNX18P13, AC083899.3, ZNF787, TOMM40, C9orf50, HDAC3, TPT1P14, CDH24, TWNK, TRMT1, TRAF4, MACROH2A2, PITPNM1, OTP, DYNLL1P5,
SMARCB1, RP11-69H7.4, H2AX, CYP4A11, HMGN2P15, YBX1, FAM156B, RP11-162P23.2, PRR22, PPP1R14B, PHB1P5, RP11-69L16.3, MIIP, OLA1P1, GBX2, RP11-474G23.1, GS1-69O6.1, PCDH8, RP11-296E7.1, ILF3, STK11IP, SLC2A4RG, DUS3L, FBXL6, AC092664.1,
MTA2, TSEN15, TCL1B, COTL1, RP11-342F17.1, CTC-281F24.2, RP11-1378G18.1, DDX49, CTB-60B18.23, TRIM3, CTD-2560C21.1, TPT1P13, DORIP1, PRPF19, RPS6KA4, SF3A1, RP4-583P15.15, RP11-548K23.11, SF3A2, ZMYM6, RP11-972K6.1, CBX1, EPOP, BCR, REEP6,
PRDM12, LLGL1, NSMF, MPPED1, SRSF12, HPDL, POLD1, NETO2, KLC2, PLCH1, PRMT6, PPAN, ZNF136, RALY, STAG3L1, TGM4, HSPBP1, CYTH2, RP11-72M10.7, OR7E162P, MRPL35, ZNF653, CPSF7, RTEL1-TNFRSF6B, RP11-3K24.1,
NEFL, GAGE12E, EFHD2, U2AF2, PTGES2, IRAK1, SGTA, MRPS15, DCAF15, ARFRP1, CDK16, B4GALT2, PRMT1, ZEB2P1, TOMM22P6, RNF151, H2BW2, PRR7, TMEM132A, POU3F4, FOXO6, HMGN2P6, WDR5, ZNF428, SF1,
BMP5, METRN, CABLES2, YDJC, LYARP1, DPYSL4, FSTL3, RECQL4, RPS6KC1, CDC37, ZMYND19, OGFOD3, LRRC55, CTXN1, RNF220, AC004945.1, CTC-398G3.6, C1QL4, DYNC2I2, SENP3, RP11-114F3.2, LMNB2, EMD, MYO5BP1, RBM42,
DHX34, ADCY4, TESK1, RHOT2, XRCC3, EWSR1, AC104843.4, ABHD16B, ALKBH6, MLC1, PSPC1, CYREN, B4GALNT4, FBXW4, ATAD3A, HOMER3, NDOR1, RPL23AP58, KRT8P12, PRTG, WIZ, SRRT, TMEM198, UBE2S, RP11-528A10.2,
MEX3A, GAPDHP19, ARL6IP4, CTU2, NUBP2, PPP1R16A, CYP27B1, MYCN, DDN, GRK5, FPGS, POU3F2, FOXP4, UQCC4, CCDC192, LIME1, GUCY1A1, SLC24A3, PAQR4, SLC25A39, MDFI, PCNT, HNRNPAB, E2F4, MAMDC4
